Organism: Homo sapiens
Source: miEAA, miRWalk GO mature

microRNAs (74):
- hsa-miR-210-3p
- hsa-let-7c-5p
- hsa-miR-505-5p
- hsa-miR-197-3p
- hsa-miR-124-3p
- hsa-miR-92a-3p
- hsa-miR-26b-5p
- hsa-miR-503-5p
- hsa-miR-491-5p
- hsa-miR-182-5p
- hsa-miR-373-3p
- hsa-miR-331-3p
- hsa-miR-324-5p
- hsa-miR-1260b
- hsa-miR-1229-3p
- hsa-miR-30c-5p
- hsa-miR-501-3p
- hsa-miR-17-5p
- hsa-miR-192-5p
- hsa-miR-615-3p
- hsa-miR-423-3p
- hsa-miR-450a-5p
- hsa-miR-186-5p
- hsa-miR-130b-5p
- hsa-miR-1-3p
- hsa-miR-941
- hsa-miR-421
- hsa-miR-25-3p
- hsa-miR-877-3p
- hsa-miR-215-5p
- hsa-miR-183-5p
- hsa-miR-629-3p
- hsa-miR-196b-5p
- hsa-miR-100-5p
- hsa-miR-18a-3p
- hsa-miR-30a-5p
- hsa-miR-31-3p
- hsa-miR-1296-5p
- hsa-miR-320a-3p
- hsa-miR-326
- hsa-miR-34a-5p
- hsa-miR-320b
- hsa-miR-744-5p
- hsa-miR-193b-3p
- hsa-miR-221-3p
- hsa-miR-1226-3p
- hsa-miR-7-5p
- hsa-let-7a-5p
- hsa-miR-181a-5p
- hsa-miR-1914-5p
- hsa-miR-222-3p
- hsa-miR-149-5p
- hsa-let-7b-5p
- hsa-miR-132-3p
- hsa-miR-378a-5p
- hsa-miR-21-5p
- hsa-miR-1180-3p
- hsa-miR-484
- hsa-miR-128-3p
- hsa-miR-375-3p
- hsa-miR-30b-5p
- hsa-miR-324-3p
- hsa-miR-505-3p
- hsa-miR-766-3p
- hsa-miR-16-5p
- hsa-miR-99a-5p
- hsa-miR-93-3p
- hsa-miR-23b-3p
- hsa-miR-15a-5p
- hsa-miR-181b-5p
- hsa-miR-92b-3p
- hsa-miR-24-3p
- hsa-miR-98-5p
- hsa-miR-671-5p

microRNA set: GO0004003 atp dependent dna helicase activity
